Organism: Saccharomyces cerevisiae S288C
Source: Gene Ontology annotations
Aspect: biological process
Evidence codes: IBA biological aspect of ancestor; IEA electronic annotation; IMP mutant phenotype

Genes annotated directly (5):
- NCS6 (Ncs6p): involved in, IMP PMID:18664566; IMP PMID:19145231; IMP PMID:19151091; IBA
- URM1 (ubiquitin-related modifier URM1): involved in, IMP PMID:18664566; IMP PMID:19145231; IMP PMID:19151091
- UBA4 (Uba4p): involved in, IMP PMID:18664566; IMP PMID:19145231; IMP PMID:19151091; IEA; 1 more
- NCS2 (Ncs2p): involved in, IMP PMID:17018299; IMP PMID:18664566; IMP PMID:18755837; IMP PMID:19145231; 2 more
- TUM1 (thiosulfate sulfurtransferase): involved in, IMP PMID:19145231; IMP PMID:19151091; IBA

Further genes annotated to more specific terms (1):
- SLM3 (tRNA-5-taurinomethyluridine 2-sulfurtransferase)

GO term: tRNA wobble position uridine thiolation
The process in which a uridine residue at position 34 in the anticodon of a tRNA is post-transcriptionally thiolated at the C2 position. This process involves transfer of a sulfur from L-cysteine to position C2 by several steps.
Identifier: GO:0002143
Synonyms: tRNA wobble uridine thiolation; wobble position s2U biosynthesis
Parent terms: is a tRNA wobble uridine modification; is a tRNA thio-modification
Child terms with annotated genes: mitochondrial tRNA wobble position uridine thiolation (1)
